Gene list: MP_ABNORMAL_MIDBRAIN_HINDBRAIN_BOUNDARY_DEVELOPMENT
Species: Mus musculus
Database: MSigDB 2026.2.Mm, Mammalian Phenotype Ontology
Description: anomaly in the formation of the midbrain-hindbrain domain, comprised of the mesencephalic vesicle and the first rhombencephalic vesicle at early somitogenesis stages; an organizing center at the boundary patterns the midbrain and hindbrain primordia of the neural plate
Exact source: MP:0004096

Members (10):
- Otx2 (orthodenticle homeobox 2)
- Pibf1 (progesterone immunomodulatory binding factor 1)
- Hsd17b7 (hydroxysteroid (17-beta) dehydrogenase 7)
- Hira (histone cell cycle regulator)
- Gbx2 (gastrulation brain homeobox 2)
- Mid1 (midline 1)
- Wnt1 (WNT family member 1)
- Ssbp3 (single-stranded DNA binding protein 3)
- Lmx1b (LIM homeobox transcription factor 1 beta)
- Hesx1 (homeobox gene expressed in ES cells)
